PD191747
Homo sapiens, Probes & Drugs

Targets (10):
- ABCB11 (ATP binding cassette subfamily B member 11): biochemical pActivity 4.88
- CYP2C9 (cytochrome P450 family 2 subfamily C member 9): biochemical pActivity 4.32
- SCN10A (sodium voltage-gated channel alpha subunit 10): biochemical pActivity 4.81; cellular pActivity 4.81
- SCN1A (sodium voltage-gated channel alpha subunit 1): biochemical pActivity 5.07; cellular pActivity 5.07
- SCN2A (sodium voltage-gated channel alpha subunit 2): biochemical pActivity 5.01; cellular pActivity 5.01
- SCN3A (sodium voltage-gated channel alpha subunit 3): biochemical pActivity 4.9; cellular pActivity 4.9
- SCN4A (sodium voltage-gated channel alpha subunit 4): biochemical pActivity 5.96; cellular pActivity 5.96
- SCN5A (sodium voltage-gated channel alpha subunit 5): biochemical pActivity 4.93; cellular pActivity 4.93
- SCN8A (sodium voltage-gated channel alpha subunit 8): biochemical pActivity 5.03; cellular pActivity 5.03
- SCN9A (sodium voltage-gated channel alpha subunit 9): biochemical pActivity 7.36; cellular pActivity 7.36
